Decreased Heart Left Ventricle Size MP:0010580
Mus musculus, Enrichr library MGI Mammalian Phenotype Level 4 2024

Set type: genes associated with a phenotype
Resource: http://www.informatics.jax.org/

Genes (15):
Adgrl2 Ascc2 ATP5MF-PTCD1 Cela2a Dusp8 Eftud2 Emc4 Fam120b Fitm2 Foxm1 Gbe1 Hspb7 Ppp1r12b Sec13 Xrcc5
